Organism: Homo sapiens
Source: MSigDB 2026.2.Hs, Human Phenotype Ontology

Members (52):
AIRE, ARVCF, ATP7B, CDK4, CHD7, COL4A3, COL4A4, COL4A5, COMT, DGCR2, DGCR6, DGCR8, ESS2, FAM111A, GATA3, GCM2, GP1BB, HADHA, HADHB, HBB, HIRA, IRX5, JMJD1C, KDM6A, KMT2D,
MPV17, MT-ATP8, MT-CO1, MT-CO2, MT-CO3, MT-ND1, MT-ND4, MT-ND5, MT-ND6, MT-TF, MT-TH, MT-TL1, MT-TQ, MT-TS1, MT-TS2, MT-TW, NKX2-1, PIGT, PTH, PTH1R, RREB1, RRM2B, SEC24C, TBCE, TBX1,
TBX2, UFD1

Gene list: HP_HYPOPARATHYROIDISM
Hypoparathyroidism. A condition caused by a deficiency of parathyroid hormone characterized by hypocalcemia and hyperphosphatemia. [https://orcid.org/0000-0002-0736-9199]
Exact source: HP:0000829
